# CMP biosynthetic process

Organism: Danio rerio
Source: Gene Ontology annotations
Aspect: biological process
Evidence codes: IEA electronic annotation

The chemical reactions and pathways resulting in the formation of CMP, cytidine monophosphate.

Genes annotated directly (3):
- uck2b (uridine-cytidine kinase 2b): involved in, IEA
- uck2a (uridine-cytidine kinase 2a): involved in, IEA
- uck1 (uridine-cytidine kinase 1): involved in, IEA

Identifier: GO:0009224
Synonyms: CMP anabolism; CMP biosynthesis; CMP formation; CMP synthesis
Parent terms: is a pyrimidine ribonucleoside monophosphate biosynthetic process; is a pyrimidine ribonucleotide biosynthetic process; is a CMP metabolic process
